Organism: Mus musculus
Source: miEAA, miRWalk Diseases mature

microRNAs (1):
- mmu-miR-208a-3p

microRNA set: Hypothyroidism
